FAM63B
Homo sapiens, miEAA, NPInter mature

microRNAs (86):
hsa-miR-1251-5p hsa-miR-1252-5p hsa-miR-135a-5p hsa-miR-135b-3p hsa-miR-136-3p hsa-miR-139-3p hsa-miR-143-3p hsa-miR-145-3p hsa-miR-155-3p hsa-miR-16-1-3p hsa-miR-16-2-3p hsa-miR-183-3p hsa-miR-187-3p hsa-miR-194-5p hsa-miR-195-3p hsa-miR-196a-3p hsa-miR-196b-3p hsa-miR-19a-3p hsa-miR-19b-1-5p hsa-miR-19b-2-5p hsa-miR-200a-3p hsa-miR-200b-3p hsa-miR-202-3p hsa-miR-205-3p hsa-miR-2054
hsa-miR-20b-3p hsa-miR-21-3p hsa-miR-2113 hsa-miR-2115-3p hsa-miR-214-3p hsa-miR-218-1-3p hsa-miR-223-3p hsa-miR-26a-2-3p hsa-miR-26b-3p hsa-miR-297 hsa-miR-29b-2-5p hsa-miR-302b-3p hsa-miR-302c-3p hsa-miR-302d-3p hsa-miR-30a-3p hsa-miR-30e-3p hsa-miR-3126-3p hsa-miR-3136-5p hsa-miR-3143 hsa-miR-3163 hsa-miR-3164 hsa-miR-3168 hsa-miR-3182 hsa-miR-335-3p hsa-miR-340-3p
hsa-miR-34b-3p hsa-miR-3529-5p hsa-miR-369-3p hsa-miR-374a-3p hsa-miR-374b-3p hsa-miR-378a-3p hsa-miR-379-3p hsa-miR-425-3p hsa-miR-4267 hsa-miR-4282 hsa-miR-4289 hsa-miR-4310 hsa-miR-433-3p hsa-miR-449c-3p hsa-miR-505-3p hsa-miR-508-3p hsa-miR-509-3p hsa-miR-513a-3p hsa-miR-519a-3p hsa-miR-519b-3p hsa-miR-519c-3p hsa-miR-543 hsa-miR-548m hsa-miR-578 hsa-miR-590-3p
hsa-miR-605-5p hsa-miR-621 hsa-miR-630 hsa-miR-634 hsa-miR-636 hsa-miR-664a-3p hsa-miR-668-3p hsa-miR-760 hsa-miR-766-3p hsa-miR-873-5p hsa-miR-9-3p
